# intermediate stratum of THyB-V

Organism: Mus musculus (genes given as human orthologs)
Source: Harmonizome dataset Allen Brain Atlas Adult Mouse Brain Tissue Gene Expression Profiles
Set type: tissue
Association: gene-tissue associations by differential expression of gene across tissues
Measurement: gene expression by in situ hybridization

High expression (1445):
RIPK1, TRIM56, GPR156, HNRNPLL, CALR3, DNA2, ABCA13, SOX11, SLA2, MAT1A, S100A6, SSU72, RPL37, CD5L, RFX7, TNS3, WDR55, PDILT, TMEM273, GRN, SLC7A5, TIMP2, ALG5, PER3, C2orf68,
POU2F2, SETD5, ZSWIM5, DNHD1, FGFR3, TNFSF8, TSLIG3A, SCRG1, CALCRL, SLX9, EPB41L2, AATF, DNAJC16, ST8SIA3, E2F3, DCAF10, TLE2, MTHFD2L, SHISA2, GZMK, MKRN1, FAM76B, TIPIN, MYL6B, GPR174,
IL1RAPL1, LSM14A, YY1, LRTM1, SLIT2, TGFBR1, LZTFL1, SYCE1, DOCK7, SRP72, HSPB7, KATNA1, ZBP1, NKPD1, ZFAND2B, RYR3, RNASE13, KIFC2, TMEM165, ENTPD1, COPA, FRAT1, DRC1, OR1D2, PPAT,
GHRHR, GAST, C3orf52, RNF170, CHRNA2, PLAC1, SLC5A12, RNASE9, PACC1, MAFK, ITLN1, GIN1, ASB4, C1S, BSX, ZBTB20, RNF139, TM9SF4, IRGC, CNN1, SAV1, CPE, MLC1, RANGAP1, MOB3A,
CUL7, TTC4, PLXNC1, CMPK1, CD200, F8, MARCHF9, IL4, ATP6V1C1, WIF1, LMO4, CST7, HPRT1, AIMP2, AADAC, SPACA7, IL20RB, TCEAL7, PIK3R4, KCNE3, PIK3C2B, GNAS, ZNF426, SFT2D2, CNTN5,
DERL2, ZNF565, ZFAND3, VIM, NADK, GPR22, POLD2, OSBPL2, ENKUR, NIPAL1, WFDC1, OBI1, SGIP1, NUP155, CARTPT, KCNK13, UBASH3A, DUS4L, TCL1A, FBXO8, SLC7A7, SKIDA1, AQP3, PMPCA, MMP28,
GNB2, PCSK1N, FZD5, IGFBPL1, NAA80, DAPK2, EPX, WNT8A, MYOZ1, CHD2, TAF4B, CCNH, ACADVL, CXCR2, CYP4F22, RPL7, UBR1, GLS, CPSF3, HFM1, TRIR, DNAH1, EBI3, C5orf63, MYO5B,
DNASE1, TMEM201, GRM6, ETAA1, INTS8, MTERF3, H2AZ1, TIGD3, KLK3, RNF38, RPS6KB2, LMNA, CA8, P2RY1, SERPINA10, HNMT, TIFAB, SFSWAP, FOXB1, SNCAIP, PDC, SEMA4G, ITFG1, GPR171, NXPH1,
FKBP6, CD1D, CCDC77, NXPH4, MEOX1, LOC102723899, MSI1, CCL17, RCAN1, MAGEL2, ACOX1, GTF3C2, BUB3, GUCY2C, BMP15, GATA2, OPN1LW, HOXD10, DLX1, DEGS2, KRT14, APOF, CXCL10, XBP1, RECQL5,
BCL2L10, CLIC1, PGM1, CELSR3, LANCL1, CD86, C1D, GRM2, RAC2, POSTN, ALG9, MANSC1, CCN4, SGSM1, UHRF1, SLC17A9, EPHA8, GALM, PARP9, FAM161B, KDM4B, OR4C3, NPDC1, SERPINB8, HDGF,
PDE9A, PGRMC1, RPS11, ZNF250, CFAP418, ZNF664, ZNF362, P2RX6, SEC31B, TMEM208, CAPN10, TMLHE, ATF7, GIGYF1, EML6, PABPN1, WDR73, FMO1, COL4A3, CLN3, BTK, P3H1, MIOX, JUND, TCF25,
ZBTB7C, DDAH2, RPL12, EPHB4, DGKB, TMUB1, CCNB1, MYBPC2, BCAN, TMEM106C, GC, IL24, PGF, IFT46, SIRT5, FRMD5, CCL24, MPPED2, FZD8, TRIM63, C2, PAPOLA, HIF1A, PNLIP, TECRL,
SCNN1G, DNAH7, ADGRL2, TMEM14C, HTR2A, DDX39A, HTATIP2, CSPP1, ACER3, CACNG1, C3, RFC4, CDK20, SEMA4A, CHRDL1, FGB, SECTM1, CXCR1, MAEL, CLEC12A, SOX12, SNX9, PPOX, TMEM204, HES7,
CREM, REG3G, VKORC1, MCTP1, N4BP2L2, CRYZ, PCNX4, SUV39H2, UFSP1, SLC3A1, SLC15A2, GPR85, ADRM1, NAE1, TNFRSF19, TKT, SURF4, PLET1, BRCA1, SLC5A11, SDF4, SLC33A2, ZNF691, HOOK3, RGL2,
ANXA9, NUFIP1, BAIAP2L1, PCDHB16, CAAP1, TP53RK, HSP90B1, LRRC45, FBLN1, RASSF6, MMAA, ANXA13, VASH1, SPON2, APOBEC3B, CDC14A, AFM, PTGS2, TNFRSF11B, USP53, GRIP1, ITM2B, COL6A2, RIMOC1, PSMG2,
MORN3, CPN1, CHDH, P2RX7, COL4A1, ELL, PELO, SLC7A6OS, SPRY1, CRLF2, C18orf54, ECE2, MSRB2, MYEF2, AFF3, BAZ2B, RFX1, CENPF, MOGAT2, AGRP, TOR2A, RER1, AARSD1, FXYD5, ALPG,
TNFAIP3, TMEM95, GET4, GTF2I, HDC, SCN11A, IMPA2, AADAT, GRM7, ATF3, ZDBF2, PPIL6, TMEM97, ELOVL3, CBFA2T2, TERF1, B3GALT4, GBP7, SYTL4, ZG16, CERS3, IL6R, CFAP58, CHST7, KIAA1328,
SMC5, RPS6KA6, PTAFR, CTXN2, MTHFR, PPM1M, SERPINB12, ATP5MC1, EXOC6, SELL, RETN, BTN1A1, DNASE1L3, ZNF410, RNF128, LMBR1L, OSTC, ALKBH4, MARCKSL1, GGPS1, ALG14, UBQLN1, GABRQ, SLC35A1, MPZL2,
PSMG3, RBM11, NEU4, NXPE2, NSMCE1, STK4, POFUT2, SSH3, B4GALT4, DPYSL5, ATP13A5, ZSCAN30, RPS6, LRRC43, SLC38A7, ARMC12, AGPAT5, PLA2G12A, BARHL2, RALGAPB, TIMP1, H2BC10, PATL1, MYL12B, BIRC5,
ANK3, AOX1, CLCC1, DENND4B, SNAP47, MYOM3, TAPBPL, CDK5, SS18, PAH, KCNMB3, TMPRSS6, D2HGDH, NALF1, ERCC8, SRSF3, STMN4, ARL14, BLK, TMEM163, HNRNPF, CETN3, SIGLECL1, ZC3H12D, CPA5,
ODAD1, RHPN2, ZFP82, TCEA2, THAP1, CHPT1, EPCAM, ZNF286A, RPL4, LTC4S, ILK, MMP11, PIEZO2, PPEF2, MYCBPAP, UBE2O, SLC26A1, GPX6, STAT3, FAM178B, FASTKD4, OAF, EXOSC2, COL5A2, VWA3A,
TP53BP1, RPGR, NUF2, MSN, YDJC, SLC33A1, PPEF1, NPR2, ADM, SLC6A6, TXNL4A, IL18BP, ABCC9, STAT5B, ABHD14B, PNMT, GRXCR2, GNL3L, IGSF1, GSX1, ZCWPW1, RBM4, YJU2, IKZF1, EPB41L5,
TLR1, MCRIP2, CLCA1, ARL6, C1QTNF2, PHEX, KDM8, SERPING1, CENPO, USP21, CELSR1, LOX, KTI12, SLC25A35, LNPK, STAB1, DPEP1, NYAP1, MCFD2, PCDHGA12, FAM114A2, VPREB3, LEPR, CDX2, C9orf40,
ENPP1, ASF1B, CALCR, DLX3, LDB1, ZNF462, SGMS1, CD63, GDPGP1, RABL2A, FLT1, AKR1B10, DDX47, PPP1R14D, C11orf24, SLC35H1, NUP210, DCDC2, CSNK2A1, AP5S1, TMEM117, RPL19, ELF2, CREB3L3, UBR4,
CST11, RALA, CEPT1, FOSL2, PRPH2, PHYH, ALDH2, PAFAH2, TOLLIP, PKD2, MEP1A, TEX44, RASSF9, NRSN1, CSGALNACT2, ST18, CERS5, PLA2G6, PLCB3, TAC1, TNXB, KRT17, HTR3B, EGF, SMIM14,
KLHL10, PCBD1, CSTPP1, RPL6, EXOSC10, CYP26A1, RPS2, GCK, ARHGAP36, AAR2, DMBX1, IFNAR1, TP53I11, SSBP1, ECHDC1, SPZ1, MMP15, PELI2, USP24, FANCB, PIWIL4, NME2, TMEM53, GLB1L2, OR51I2,
TRIM31, TMEM9B, ATP8B2, WDR46, RCL1, TSPOAP1, ADCK5, PILRA, TOR1A, ARHGEF17, DUSP13B, DMWD, ZNF91, ZNF580, GPC4, GJB5, ZMYM3, CCL2, FAM149B1, HSD17B10, NDRG2, TNRC6A, PSKH1, FBP2, GNAO1,
CD80, CD3E, ASB6, STMND1, MTCL3, TXNDC11, EPYC, EIF2AK2, SHISA9, FAR1, MYPN, STX5, HNF4A, GPX3, OPN4, SNAPC2, SCG2, NDN, DNAJC24, CEP15, FGF14, CHRM5, LRRC42, PSMD4, PRRX1,
TMEM219, EFNA5, ARHGAP6, PACRGL, TSC22D1, SRD5A1, TMEM229A, F3, ACOXL, REPS1, IL1R2, P3H4, C1orf53, RPL35, EDDM3B, FGF20, MTMR10, PPIH, DPF2, TRAM2, ARID3B, SRBD1, INO80C, OR51F2, TIPARP,
EIF2S1, SSPN, ART5, SLC18A2, EVL, NUBP2, FRG1, UTF1, CAMK2G, SOD1, CITED1, GPR35, CLDN10, FREM2, SESN3, NOP56, DUSP19, CCL22, TMEM185B, SIRT3, REC8, KCNE4, EXOSC3, ARHGAP17, C11orf91,
NEURL2, KHK, SLC12A3, SERPINA12, CEP41, SUPT6H, ERO1A, POPDC1, RALGPS2, TMEM79, CMC2, MAP7D3, RAB11FIP3, WASHC1, CRTAP, IL13RA1, PLIN5, FBXO32, FHL1, LONRF3, RNF40, EIF4EBP1, SRSF2, SHQ1, NKIRAS2,
CA3, OR52B2, AFF4, AUNIP, OTOR, CCDC191, TRIM28, ERGIC1, CHTF18, CFAP52, SLC17A6, BDKRB1, MPDU1, CIB1, C3orf38, TSPAN3, MZF1, C1orf35, TAP2, P2RX2, AURKA, TSLP, MEOX2, ADGRV1, WDR81,
EPPIN, USE1, PTS, ADAM28, SBNO1, ZNF346, CYP1A1, GP9, POU2AF1, ANAPC13, LIAS, SLC5A3, ADCYAP1, RNF144B, STAT5A, OAZ1, GDPD2, ENTREP1, SCARA5, EPGN, POLR2K, GJB2, IL21, JUN, MAST1,
CD180, SETD4, DYRK1A, SEC61G, OPTC, RARA, GOLPH3L, PRMT6, CDK18, CLIP2, KLF4, PTPRO, KAT8, MYH7, TMC8, ANKMY2, ADI1, CRTC3, C1GALT1, TMEM176B, THOC3, GDF9, MCM3AP, DDX3Y, NUP43,
RRAS2, FGG, HYAL1, SMS, PARVG, CMKLR2, TXNRD2, UTS2, PRSS50, MAGEE2, SMC1B, TSLIG2, DONSON, SLC44A4, NOP16, KLHL18, MASP2, ARMC8, PCDHGC4, DNAAF5, RASGRP3, STARD4, CATSPER3, RWDD2B, POLQ,
ZNF444, PGLYRP2, FEM1B, TSTD1, MTM1, EIF4EBP2, TRAK1, AHCTF1, ALPK1, DAPL1, CAPN6, DPM3, ZBTB14, PWP1, SDC4, SYNPO2L, TSN, AGBL2, AAMDC, PDGFD, PELI1, SLC6A11, USP19, FAT3, SUOX,
CDC25C, BCAR3, NOTCH4, TRAF3IP2, RPS27L, PRMT2, ERBB2, TMEM209, EXOSC1, MCCC1, NOTO, SLC7A10, ITIH3, DBR1, GRTP1, GRAP2, ERP44, BRD8, NLRX1, GALNT15, NKAIN4, KRTCAP2, DERA, AKT1, SLC25A27,
AMT, CISD2, ANKRD10, FXYD1, NXT1, WEE2, ALDH1L2, RCN2, FSCN2, HSD17B6, TMT1B, PLK4, SFRP2, TAF1D, CCNE2, FXR2, POU2F1, LBX1, DDX5, MGARP, DMTN, PDLIM2, FGF3, CHST9, CACNA2D1,
GPX7, TRIB3, FAH, ELOF1, MKLN1, FBXO25, ACSS1, ZNF267, RNF152, CANT1, DPH6, UMPS, C14orf119, DPH2, EDEM1, UPK1B, PTPN9, GABRP, ATP6V0A4, NGFR, UNC5D, CNIH3, RPS25, HOXB6, HSD17B2,
RPRM, ZNF22, GRHPR, PKP1, EYA2, MS4A7, TMIE, CEP57, MBL2, SP110, RPS10, ZNRD2, ADAMTS12, RHAG, THAP2, YAE1, DUOXA1, DNER, STX3, GPANK1, C10orf62, FBXL5, SULT1C3, PECR, FCGR2B,
LMTK3, COL20A1, DNASE2, NFIL3, B3GNT8, TEX11, EXOSC7, TMEM222, BIRC6, GRIN2D, RGS7, MATN4, ADH1C, IL17RC, VIL1, APBA1, EFHD1, ACTRT2, SLAMF1, KLHL22, SIX3, CCDC32, TLR2, TNFSF18, AIF1L,
SLC51A, CCDC82, LRRC30, POLR1F, TEX9, CCL28, RAD51AP1, FASTKD5, SLC35E4, RSU1, RNF115, ANKRD29, BRD3, RAX, EMC3, NCAM2, PDLIM7, CBX2, NLRP5, GPRC6A, HADH, TCIM, PRSS41, UNC5B, KLKB1,
GOLGA5, KCTD19, FECH, UBE2A, RCC1, CD44, CLDN8, CBLIF, PARD6G, LIF, TSR3, ZNF711, ARMC3, ODAD2, SNX11, CST8, EVI2B, ZDHHC23, LCN2, FCER1G, AREG, GPAT4, SLC26A2, LIM2, DNAJC11,
SLC16A10, LRRC40, PARP8, STK11IP, PSMD14, ADAMTS1, HLF, CHORDC1, RPS16, ALDH16A1, POU3F2, POLE, HADHB, KLF15, DND1, MTSS2, TAF4, SLC2A9, ZNF43, FAM227B, DNAJC19, BPI, DYRK1B, ORC5, PRG2,
ADAMTSL4, EXOSC5, CLNK, TTC8, ABCB11, FANCD2OS, MMS19, TMED3, GET3, SFN, PROM2, ARMC7, METTL22, CYP2E1, TRMT2A, SRCAP, CCNB2, MAN2A1, MYOCD, WDFY4, IFT172, HTRA2, CCDC59, EIF4A3, ARF6,
CBR1, TM4SF4, BTRC, CMTM8, MPP4, TMPRSS11D, USP42, PLSCR3, TMEM144, PIPOX, SKA2, KATNBL1, TTC29, RPL8, SEPTIN5, WBP1, IL38, CDK7, C1orf50, TDRD7, LENEP, CFAP54, ARHGEF1, SGSM2, ZFYVE19,
TAS2R40, LUM, SET, ABHD16A, SMCO1, ENO4, KERA, MTMR9, IKBKB, SLC28A2, HPCAL1, DBN1, CTSK, PABPC4L, BATF3, SCGB3A1, ENKD1, PLA1A, MAPKAPK3, CNR2, PIGC, LIPT1, PLCD1, VMA22, P2RY14,
MGAT1, RNF145, MBD6, ARRDC1, SLC35A4, MTMR4, CIMIP4, ADAT1, SPIC, FREM1, IFT74, HDAC5, GPN3, IAH1, EMP3, GNMT, LARS2, TUT1, BMAL1, SINHCAF, HHAT, PYGL, NAA15, BTNL2, RPP21,
ALCAM, RIPOR3, HOXB13, RAB24, METTL25B, FAM53A, GPC6, RIPPLY3, CDS2, PITX2, ANKUB1, XIRP1, DDO, EBPL, METAP1D, RAD51D, ARPC1B, ESR1, TRAPPC5, SLC36A4, P4HA2, ACCS, RPS12, MMP9, MS4A8,
AXL, LRRC55, GRIN1, GJB6, SCYL1, MKRN2OS, ST7, OVGP1, F10, COMMD8, ETNK1, LFNG, RASSF7, GALNT13, TGIF2LX, GNB1L, GFPT2, MAP3K20, DCTD, DNAAF2, ABCA6, SLC27A2, BEND5, HCK, FARS2,
BCAP31, EPCIP, TRAF5, EIF5A, SPATA4, SCAMP4, MAOB, SERPINA11, AIRE, LAD1, ANXA4, SSBP4, ARG1, ZC2HC1C, BTN2A2, C19orf47, RNPEPL1, L3HYPDH, NIPSNAP3A, COQ4, NAGPA, CGRRF1, SOX2, ZNF526, G3BP1,
VAMP2, PLEKHO2, MYH4, CIC, LIME1, CAPNS1, MARVELD3, PDIA2, ZSWIM3, ZPR1, KCTD10, SLC17A2, INTS4, ERCC6L, UGT1A4, CCDC15, BAIAP3, DYNLT4, SLC26A8, RAN, DNAJB12, UQCRQ, KRT81, TBC1D8B, OR2V2,
RGS1, TNFAIP6, NHERF4, FAM220A, RNF135, CEBPA, TUBE1, MED7, NCAM1, TNS2, CCDC47, ANKS6, ARL16, METAP2, NLRP3, CCDC127, IFT70A, PPP1R16A, CTNS, PNMA2, TOR4A, RNF185, PRKAG2, DCPH1, CDC73,
FOLR2, IPO9, TAS2R42, MYNN, FOXR1, URM1, RFC3, CIDEB, HECA, GET1, HPX, TPD52, SDS, PGLYRP1, SMC2, TMEM101, TREX1, SMARCA1, EMC6, HTT, FCN1, CIAO3, RBMX2, TTLL9, MORC3,
C14orf180, BICRA, E2F1, SFXN1, NDUFB4, PRKACB, SBNO2, MGAM, KCNV2, TMEM67, ZCCHC9, NAB2, ART4, NANS, PLA2G10, B3GNT7, YTHDF2, G6PC1, PARD3B, ANKS4B, CRIPTO, LMO7, MUC15, MAPKAP1, FHIT,
PLAGL1, SNAP23, IL17D, NLRP2, GLDC, CNGA2, REEP2, SNU13, NKG7, PHACTR4, RPS19, RAG1, CD274, ERLIN2, TMEM145, GRM1, NCOA4, SMARCD3, PDE4B, TFCP2, PTGR2, SLC9B1, MOSMO, ISY1-RAB43, SH3PXD2B,
ACADS, ATAD3A, ANAPC4, TUBG2, KIF18A, OPRM1, OXA1L, TBKBP1, VWA1, CPSF4L, UBE3A, TMEM9, NPFF, WDR6, ITGB7, CDKN2C, PANX3, DCAF7, KISS1, MIS18BP1, KDM5B, MSR1, CCNC, SERINC4, RGS18,
GPRC5A, PM20D2, CFAP44, CNGB3, CD7, SVBP, SEC61B, NAA60, MDH1B, DAP3, TRA2B, PROC, GGCX, PBK, UXT, ETV4, MRGPRD, OR51B6, MACROD1, TSPAN4

Low expression (183):
FBXL20, GRIA3, PLS1, DCUN1D3, LYSMD1, PPM1L, NEB, KLHL30, ASPRV1, ANKMY1, POM121L2, GEMIN8, LGI1, CACNG3, ING1, STAR, G0S2, TMEM252, KCND3, BOLA3, PSMD6, IFT122, BICD1, DUSP5, NSMF,
ALG8, GNA12, LIN7B, YRDC, ZNF707, ELOA, RLF, RTN3, RNF133, LRFN4, UPK2, YKT6, NEK9, CKMT2, SLC44A1, ANKRD33B, PSMC3, CCNE1, TBC1D30, FBRSL1, AK9, OPA1, GARRE1, RASA3, TRIM65,
ATXN3, ATP2B2, BORCS8, NDUFB6, CCDC93, RAD51C, RNF220, EVC2, SPARCL1, POLR3G, TNKS, ANKRD40, CNDP2, VMO1, MRPL49, ZNF775, SFTPC, SRRM4, ZNF112, KHDRBS1, CLMN, MRPL30, RETREG3, GLMN, SPRY3,
ZNF771, KCNJ12, KMT5A, CDHR1, SLC6A17, PDS5A, GPD1, HAAO, SLC25A16, HOXD3, FGD4, RAB11FIP2, PPP2R5E, IBTK, ANAPC11, SRPK1, AP1S3, ORAI3, FGD1, JSRP1, TLK1, TBCCD1, ACTR1B, NUDT19, SPATA13,
RNF25, LETM1, EID2, VIRMA, SPTY2D1, RHBDD3, TRA2A, STIM2, RTP1, ECSCR, RHOB, DIS3, TMED7, PMS2, TRIM35, HAUS5, PHIP, TAOK3, PIGQ, ABLIM1, DDX54, LUC7L2, NDUFAF4, TMEM81, NAT9,
NEFH, TMEM14A, ZNF48, NUP62, ACAD11, HMGXB4, DNTTIP2, EHD1, POFUT1, FBXO31, HOMER3, CNKSR1, EVI5, DHX37, ZWILCH, AP1M1, NFKBID, AFG3L2, NQO1, IL40, TSKS, ENTPD7, SERF2, USP12, ZYG11A,
ESF1, CXCR3, TMEM151B, CIT, LASP1, SVIL, DDX28, SACK1A, DYNC2LI1, KAT6A, HSPE1, FABP2, HPS3, SORBS1, PRPF39, GXYLT1, SH3BGRL3, TLN2, STAP1, NAA40, TPPP2, CLDND1, TMEM71, WDR20, TSHZ1,
PRAF2, SERPINE2, ZNF329, SGCB, WWC2, CAMKMT, ATP5MJ, TC2N
